Organism: Homo sapiens
Source: Harmonizome dataset HMDB Metabolites of Enzymes
Set type: metabolite
Association: protein-metabolite associations by manual literature curation
Measurement: association by literature curation

Genes (34):
- APOA1 (apolipoprotein A1)
- APOA4 (apolipoprotein A4)
- APOA5 (apolipoprotein A5)
- APOB (apolipoprotein B)
- APOC3 (apolipoprotein C3)
- APOE (apolipoprotein E)
- CD36 (CD36 molecule (CD36 blood group))
- CEL (carboxyl ester lipase)
- CES1 (carboxylesterase 1)
- CETP (cholesteryl ester transfer protein)
- CPT1A (carnitine palmitoyltransferase 1A)
- CPT1B (carnitine palmitoyltransferase 1B)
- CPT2 (carnitine palmitoyltransferase 2)
- DGAT1 (diacylglycerol O-acyltransferase 1)
- DGAT2 (diacylglycerol O-acyltransferase 2)
- LIPA (lipase A, lysosomal acid type)
- LIPC (lipase C, hepatic type)
- LIPE (lipase E, hormone sensitive type)
- LIPF (lipase F, gastric type)
- LIPG (lipase G, endothelial type)
- LPL (lipoprotein lipase)
- MGLL (monoglyceride lipase)
- MOGAT1 (monoacylglycerol O-acyltransferase 1)
- MOGAT2 (monoacylglycerol O-acyltransferase 2)
- MOGAT3 (monoacylglycerol O-acyltransferase 3)
- MTTP (microsomal triglyceride transfer protein)
- P4HB (prolyl 4-hydroxylase subunit beta)
- PLB1 (phospholipase B1)
- PNLIP (pancreatic lipase)
- PNLIPRP1 (pancreatic lipase related protein 1)
- PNLIPRP2 (pancreatic lipase related protein 2 (gene/pseudogene))
- PNPLA3 (patatin like domain 3, 1-acylglycerol-3-phosphate O-acyltransferase)
- PNPLA4 (patatin like domain 4, phospholipase and triacylglycerol lipase)
- SLC27A1 (solute carrier family 27 member 1)

Gene list: TG(22:4(7Z,10Z,13Z,16Z)/20:4(8Z,11Z,14Z,17Z)/18:4(6Z,9Z,12Z,15Z))
Link: http://www.hmdb.ca/metabolites/HMDB54868
